# NONHSAG041587

Organism: Homo sapiens
Source: miEAA, NPInter precursor

microRNAs (4):
hsa-mir-194-2 hsa-mir-181c hsa-mir-411 hsa-mir-320a
